Organism: Homo sapiens
Source: Harmonizome
Sets of proteins targeted by drugs by data aggregation

## PENTOSAN POLYSULFATE
Genes: FGF4, FGF1, CTSC, FGF2, VEGFA

## FUCHSIN, BASIC
Genes: HTT

## AUTOLOGOUS MAGE-A3/A6-SPECIFIC TCR GENE-ENGINEERED LYMPHOCYTES KITE-718
Genes: MAGEA3

## 2-(INDOLIN-1YL)-MELATONIN
Genes: MTNR1B

## SCKΒ8-1
Genes: FPR2

## DES-BR-NEUROPEPTIDE B-23
Genes: NPBWR1

## DNA VACCINE
Genes: MAGEA3, IL7, CD80, EPCAM, TP53

## ARECAIDINE PROPARGYL ESTER
Genes: CHRM4, CHRM2, CHRM3, CHRM1

## HSP90 INHIBITOR DEBIO 0932
Genes: HSP90AB1, HSP90AA1

## UNFRACTIONATED HEPARIN
Genes: SERPINC1

## SPIRAMYCIN
Genes: MRPL36, RPSA

## HYDRALAZINE / ISOSORBIDE DINITRATE
Genes: GNB3, CYP11B2, NOS3, NAT2

## TRAIL
Genes: TNFRSF10A, TNFRSF10B

## E55888
Genes: HTR7

## [3H]ILOPROST
Genes: PTGIR

## ANTINEOPLASTIC ANTIBIOTIC
Genes: CD69, DHFR

## XMT-1191
Genes: METAP2

## MEDI-570
Genes: ICOS

## UTPΓS
Genes: P2RY2

## TYRA-200
Genes: FGFR4, FGFR2, FGFR3, FGFR1

## COMPOUND 3V [PMID: 27390066]
Genes: ERAP2, ERAP1

## COMPOUND 16 [PMID: 20947351]
Genes: HDAC6

## VARDENAFIL
The sulfonamide resulting from formal condensation of the sulfo group of 4-ethoxy-3-(5-methyl-7-propylimidazo[5,1-f][1,2,4]triazin-4(1H)-one-2-yl)benzenesulfonic acid and the secondary amino group of 4-ethylpiperazine. (Chemical Entities of Biological Interest Ontology, CHEBI_46295)
Genes: PDE5A, CYP3A5

## MRS2279
Genes: P2RY1

## AESCULIOSIDE IIIB
Genes: TOP1

## COMPOUND 16 [PMID: 26794040]
Genes: S1PR2

## 14-DEOXY-11,12-DIDEHYDROANDROGRAPHOLIDE
Genes: TRPV3

## MONOCLONAL ANTIBODY 11D10
Genes: SERPINH1

## SGN-CD70A
Genes: CD70

## AUTOLOGOUS ANTI-CD19 CHIMERIC ANTIGEN RECEPTOR T-CELLS C-CAR011
Genes: CD19


Collection: DGIdb Drug Targets 2026
